Transcriptional regulation of granulopoiesis
Rattus norvegicus, Reactome, Enrichment Map gene sets

Identifier: R-RNO-9616222.1
Note: members projected from human orthologs

Genes (6):
Cdk2, Cdk4, Cdkn1a, Cebpa, Rara, Rxra
